Gene list: PC(18:4(6Z,9Z,12Z,15Z)/22:6(4Z,7Z,10Z,13Z,16Z,19Z))
Species: Homo sapiens
Database: Harmonizome dataset HMDB Metabolites of Enzymes
Link: http://www.hmdb.ca/metabolites/HMDB08255
Set type: metabolite
Association: protein-metabolite associations by manual literature curation
Measurement: association by literature curation

Genes (77):
- CEPT1 (choline/ethanolamine phosphotransferase 1)
- ATP8B1 (ATPase phospholipid transporting 8B1)
- ATP10D (ATPase phospholipid transporting 10D (putative))
- PLD1 (phospholipase D1)
- PLSCR5 (phospholipid scramblase family member 5)
- PLA2G2A (phospholipase A2 group IIA)
- PLA2G2E (phospholipase A2 group IIE)
- ATP8B4 (ATPase phospholipid transporting 8B4 (putative))
- ATP10B (ATPase phospholipid transporting 10B (putative))
- PLA2G4E (phospholipase A2 group IVE)
- LYPLA1 (lysophospholipase 1)
- LPCAT1 (lysophosphatidylcholine acyltransferase 1)
- ABCB4 (ATP binding cassette subfamily B member 4)
- CHPT1 (choline phosphotransferase 1)
- ATP8A2 (ATPase phospholipid transporting 8A2)
- ATP11B (ATPase phospholipid transporting 11B (putative))
- CLC (Charcot-Leyden crystal galectin)
- PLD3 (phospholipase D family member 3)
- ATP11A (ATPase phospholipid transporting 11A)
- PTDSS1 (phosphatidylserine synthase 1)
- PLD2 (phospholipase D2)
- PITPNM1 (phosphatidylinositol transfer protein membrane associated 1)
- PITPNM2 (phosphatidylinositol transfer protein membrane associated 2)
- PLA2G2F (phospholipase A2 group IIF)
- ATP8A1 (ATPase phospholipid transporting 8A1)
- PCYT1B (phosphate cytidylyltransferase 1B, choline)
- PITPNM3 (PITPNM family member 3)
- ATP8B3 (ATPase phospholipid transporting 8B3)
- ATP8B2 (ATPase phospholipid transporting 8B2)
- LRAT (lecithin retinol acyltransferase)
- PLSCR1 (phospholipid scramblase 1)
- PLA2G4A (phospholipase A2 group IVA)
- PLA2G2C (phospholipase A2 group IIC)
- PITPNA (phosphatidylinositol transfer protein alpha)
- PLA2G1B (phospholipase A2 group IB)
- PLA2G12B (phospholipase A2 group XIIB)
- PLA2G12A (phospholipase A2 group XIIA)
- PLD4 (phospholipase D family member 4)
- PEBP1 (phosphatidylethanolamine binding protein 1)
- PNPLA6 (patatin like domain 6, lysophospholipase)
- PLA2G15 (phospholipase A2 group XV)
- PLTP (phospholipid transfer protein)
- SGMS2 (sphingomyelin synthase 2)
- PCTP (phosphatidylcholine transfer protein)
- PLA2G4C (phospholipase A2 group IVC)
- PLA2G4F (phospholipase A2 group IVF)
- ATP9A (ATPase phospholipid transporting 9A)
- LPCAT2 (lysophosphatidylcholine acyltransferase 2)
- PLA2G4D (phospholipase A2 group IVD)
- PLSCR3 (phospholipid scramblase 3)
- PLD6 (phospholipase D family member 6)
- LYPLA2 (lysophospholipase 2)
- BDH1 (3-hydroxybutyrate dehydrogenase 1)
- PLA2G5 (phospholipase A2 group V)
- PLSCR4 (phospholipid scramblase 4)
- PLCD3 (phospholipase C delta 3)
- PCYT1A (phosphate cytidylyltransferase 1A, choline)
- PLA2G2D (phospholipase A2 group IID)
- LPCAT3 (lysophosphatidylcholine acyltransferase 3)
- SCGB1A1 (secretoglobin family 1A member 1)
- PEBP4 (phosphatidylethanolamine binding protein 4)
- ATP11C (ATPase phospholipid transporting 11C (ATP11C blood group))
- PLA2G6 (phospholipase A2 group VI)
- CHKA (choline kinase alpha)
- PITPNB (phosphatidylinositol transfer protein beta)
- PLA2G3 (phospholipase A2 group III)
- PLA2G10 (phospholipase A2 group X)
- PEMT (phosphatidylethanolamine N-methyltransferase)
- PLB1 (phospholipase B1)
- MOGAT2 (monoacylglycerol O-acyltransferase 2)
- ARFGAP1 (ARF GTPase activating protein 1)
- PLA2G4B (phospholipase A2 group IVB)
- ATP10A (ATPase phospholipid transporting 10A (putative))
- SGMS1 (sphingomyelin synthase 1)
- APOA5 (apolipoprotein A5)
- PLSCR2 (phospholipid scramblase 2)
- LCAT (lecithin-cholesterol acyltransferase)
